Organism: Gallus gallus
Source: miEAA, miRTarBase mature

microRNAs (2):
- gga-miR-199-5p
- gga-miR-23b-5p

microRNA set: MAPRE1
